DLX4
Homo sapiens, Harmonizome dataset Pathway Commons Protein-Protein Interactions

distal-less homeobox 4. Many vertebrate homeo box-containing genes have been identified on the basis of their sequence similarity with Drosophila developmental genes. Members of the Dlx gene family contain a homeobox that is related to that of Distal-less (Dll), a gene expressed in the head and limbs of the developing fruit fly. The Distal-less (Dlx) family of genes comprises at least 6 different members, DLX1-DLX6. The DLX proteins are postulated to play a role in forebrain and craniofacial development. Three transcript variants have been described for this gene, however, the full length nature of one variant has not been described. Studies of the two splice variants revealed that one encoded isoform functions as a repressor of the beta-globin gene while the other isoform lacks that function. [provided by RefSeq, Jul 2008] (NCBI Entrez Gene Database, 1748)

Link: http://www.ncbi.nlm.nih.gov/gene/1748
Set type: interacting protein
Association: protein-protein associations from low-throughput or high-throughput protein-protein interaction data
Measurement: association by data aggregation

Genes (121):
TEX10, GNL3, DDX39A, MATR3, GEMIN4, PLCG1, SF3B3, RPL11, IGF2BP3, PABPC3, AGO1, PCBP2, MAGED1, EEF1A1, PIK3R1, LAS1L, GRB2, NUCLEOLIN, SART3, RPLP0, RPL14, RPL26, EBNA1BP2, RPS4X, PHB1,
EPRS1, EIF4A3, RPS26, RPS9, HNRNPU, ILF3, RPL35, ATAD3B, SYNE1, ZNF326, RPL27A, DIMT1, SNRNP200, FXR2, FLG2, RPL8, SP1, RPS6, IMMT, RPL19, MCF2L, SRC, MYBBP1A, HSP90AB1, ELAVL1,
SYNCRIP, SLC25A3, RPL10, RPL7, RPS5, RPS15A, POLR1C, RPL6, SF3B1, RPS3A, RPS7, RPL18A, GEMIN2, HNRNPC, GTF3C4, ABL1, COPA, DHX36, GTF3C1, RPL12, TBL2, PABPC1, SMAD4, DHX30, RPL13,
UBA52, PAK1IP1, HNRNPL, NPM1, NCK1, FMR1, MOV10, XRCC6, WDR18, RPL17, TCP1, RPL23A, DICER1, FYN, RPL37A, RPL28, RPS3, RPL21, NOP56, RPS13, SMAD2, ILF2, RPL4, DHX9, IGF2BP1,
PELP1, PHB2, RPS2, DDX50, NRF1, RPL18, RPL15, CRK, SLC25A5, RPL24, RSL1D1, DDX18, UPF1, POLR1A, RPL29, RPL13A, RPL7A, LSM3, RPL23, DDX47, NAT10
